Organism: Homo sapiens
Source: Enrichr library DisGeNET
Set type: genes associated with a disease
Resource: https://www.disgenet.org

Genes (10):
CDKN1B, GNLY, CDKN1A, ACVRL1, TNFRSF8, SLC12A9, ALK, NPM1, CIB1, SLPI

Gene list: Systemic Anaplastic Large Cell Lymphoma
